# ZNF559 (zinc finger protein 559)

Organism: Homo sapiens
Source: ChEA3 tissue library, muscle
Content: genes co-expressed with the factor in samples of this tissue

Co-expressed genes (300):
ZNF568, ZNF528, CPLANE1, CHD9, CENPC, ANKRD36, THADA, MON2, VPS13B, ZFP14, ZNF559-ZNF177, ATM, ANKRD36C, TRPM7, ANKRD36B, MKLN1, KATNBL1, ZNF441, AGO3, GDAP2, ANGEL2, TYW5, ZNF264, NPAT, XIAP,
MCM9, PCDHGA6, FER, ZNF426, HOOK3, RUFY2, NPHP3, TBCK, RAPGEF6, SECISBP2L, KRABD5, ZNF283, MYO9A, ZBTB37, ICE2, BAZ2B, SHPRH, CCDC144BP, NBEAL1, PIK3C3, PHC3, PIKFYVE, USP34, GPALPP1, ZNF280D,
SETX, GK5, SCLT1, CEP57L1, TRDMT1, KIAA0825, ZNF81, ATAD2B, RP11-9J18.1, DNM3, TOR1AIP2, ZNF430, VPS13C, TCF4, SENP6, CTD-2026D20.3, ZNF621, NBPF9, CARF, DNAL1, POFUT3, ZNF268, TRIM4, ZNF736, POLK,
CEP126, CNOT2, SCAF11, ANKRD44, PLEKHA3, QTRT2, ZNF791, LRIG2, SLC38A6, ZNF451, ZNF529, ZFP82, MAP3K2, LINS1, BRWD1, ZNF780A, USP8, CC2D2A, ZNF234, ERCC6L2, ZNF37A, ZNF470, CCDC66, PDS5B, ZNF207,
MGA, SMAD2, INPP5B, ZNF562, RP11-15J10.8, SCAI, DLEU1, NEK1, RBMS3, LATS1, TMEM168, DMXL1, ZDHHC17, MDM4, ZNF660, BDP1, SLC35D4, ZDHHC21, ARHGEF12, NAIP, ZNF667, MAP3K13, VIRMA, MARCHF1, KIN,
SANBR, ZNF347, ZNF829, ZFP30, ERBIN, RP11-1023L17.1, INTS6, ZNF624, SNX29P2, ZNF506, PHIP, SYNRG, TRNT1, ALPK1, BIRC6, IHO1, ZNF385D, SLC30A4, ALMS1, ARFGEF1, GTF2H2, AHI1, ZNF674, VPS54, CDC42BPA,
ANKRD12, DGKE, MBD5, CCDC171, MTAP, BMPR1A, N4BP2L2, SPICE1, SYNE1, RABGAP1L, NFIB, PRDM5, FBXL20, PUS7L, PCNX4, ZNF585A, SLC60A2, ZMYM6, WDR5B, HYCC2, ZNF546, ATR, KANSL1L, ZNF556, ZNF439,
ZNF557, ZNF585B, ARID4B, GABPB2, ZNF292, CRLF3, AFG2A, PEX26, ZNF136, ITPR2, TTLL7, PPIP5K2, ZNF224, PCDHGA8, MYCBP2, LRRC57, MRE11, ZNF544, COL24A1, ZNF141, AP3B2, RP11-454F8.2, SBF2, RP11-386I23.1, MIGA1,
ZNF583, ZNF483, INVS, PCDHGA5, CNOT6L, FBXO22, ZNF527, SREK1, SMAD5, SLC35A3, DCAF16, ZNF891, FMO5, ZNF814, ZBTB8A, RAD51B, CCL28, ZNF800, ZNF221, ZNF44, CASP8, SLC33A1, TTC39B, ZNF225, RP11-124L9.1,
TTC14, WRN, PHLPP2, RTTN, DMTF1, CEP162, ATP6V0A2, ALG10B, ZNF431, METTL8, GS1-124K5.2, NEGR1, TRMT5, ZNF417, PTPN2, CEP295, ZNF484, RPS6KA5, AC000367.1, TET2, ZNF573, RSBN1L, S100PBP, USP37, REV3L,
ZBTB20, ZFYVE16, RAB11FIP1P1, BBIP1, TPRXL, ZNF605, FAM151B, ANKAR, ZNF782, ZZZ3, BCLAF3, PRR3, ZNF37BP, AQR, TMEM33, C2CD5, PDE12, ALG11, RP11-124L9.2, ZNF644, ZKSCAN1, DOP1A, PIGB, SMC5, RICTOR,
RFTN2, ZNF26, ATP11B, ABCA6, CDK13, ZNF765, PURA, CD160, FRG1HP, NKTR, ZNF440, CA5B, APLF, DPH6, CYP20A1, ZNF461, EIF4E, MRPL42, SENP7, LYST, ZNF382, PEAK1, ZBTB35, TIGD1, TMEM161B
